Organism: Mus musculus
Source: miEAA, miRTarBase mature

microRNAs (6):
mmu-miR-136-5p, mmu-miR-3066-5p, mmu-miR-340-5p, mmu-miR-362-5p, mmu-miR-380-5p, mmu-miR-9-5p

microRNA set: Acer3
